Organism: Candidozyma auris
Source: Gene Ontology annotations
Aspect: cellular component
Evidence codes: IEA electronic annotation

Genes annotated directly (1):
- CJI97_004963: located in, IEA

Further genes annotated to more specific terms (7):
B9J08_002206, B9J08_003069, CJI97_001576, CJI97_002563, CJI97_003141, CJI97_004765, CJI97_004848

GO term: Golgi-associated vesicle
Any vesicle associated with the Golgi complex and involved in mediating transport within the Golgi or between the Golgi and other parts of the cell.
Identifier: GO:0005798
Parent terms: is a cytoplasmic vesicle
Child terms with annotated genes: COPI-coated vesicle (4); trans-Golgi network transport vesicle (4); Golgi-associated vesicle membrane (8)
